Organism: Homo sapiens
Source: Probes & Drugs

Targets (4):
- DRD1 (dopamine receptor D1): biochemical pActivity 7.16
- ADRA1A (adrenoceptor alpha 1A): biochemical pActivity 8.07
- DRD2 (dopamine receptor D2): biochemical pActivity 8.89
- HTR7 (5-hydroxytryptamine receptor 7): biochemical pActivity 8.06

Compound: alpha-Ergocryptine
